Organism: Homo sapiens
Source: Harmonizome dataset TISSUES Text-mining Tissue Protein Expression Evidence Scores
Set type: tissue
Association: protein-tissue associations from automated text-mining of biomedical literature
Measurement: association by text-mining

Genes (274):
HGD, MYOC, LUM, DCN, COL1A1, MAPDA, MMP2, FMOD, TMEM98, ACAN, MTERF3, DPT, PRIMPOL, UROS, COL1A2, ZNF469, RHO, FN1, PRELP, BGN, CNMD, TGFB2, ZC3H11A, ALB, VCAN,
KERA, LAX1, TNC, CRTAP, MMP1, TIMP2, CHRM5, EPYC, TIMP1, OPTC, ADAMTSL4, MMP3, SLC67A1, MPZ, LMLN, VEGFA, P3H1, IFITM2, ASB14, BCAN, ALPG, ALPL, ALPP, EYA2, OLFM3,
TGFB1, OGN, PLAT, HAPLN4, PPCDC, SLC25A13, FGF2, ADAMTS10, PAX6, MATK, TGFBI, SLC6A11, FKBP10, CHRM4, PRDM5, LYPLAL1, PEX19, TH, TCTA, TMC8, WDR36, HAPLN1, ENO2, ARHGEF16, LDB2,
SLC39A5, IGF1, STK38, LYVE1, C1orf167, MMP9, TIMP3, VGLL3, JMJD6, PRTN3, TRAPPC10, ADORA2B, BMP2, SP6, PITX2, PDPN, F2, CHRM1, OLFML3, VSX1, SLC5A7, LAMA3, SNTB1, EYA3, GLB1,
HSPG2, ZNF699, MAF1, KIAA0586, LOXL3, SLC25A37, MIR98, RPE65, AQP12A, SLC6A1, VIP, PTGFR, FBLN1, MATN1, SERPINH1, LSS, CHRM3, MSTO1, PRCD, TAC1, AXL, SCPEP1, MIRLET7E, SYP, BIN3,
PRB3, CA2, CMA1, FBXO7, INTS11, ADORA2A, CALB1, MMUT, ANGPTL7, CHMP2B, FGFR1, PEX10, SIX2, TRIM37, NYX, DDT, BMP3, LPIN2, BEST1, AQP11, CRYAA, SLC22A7, SDHD, TCERG1, LACTB,
ANKH, NCAN, COL2A1, ID1, AQP10, BAG6, MTF1, IHH, TUBE1, CFH, DAND5, CD44, CCN2, MIR107, SLC25A1, GCGR, NTN4, PDLIM1, CRYAB, MMP14, SLC22A9, TAS1R1, ZBTB20, SLC16A8, BRAF,
RPTOR, MFRP, STIL, RICTOR, IGFBP6, ATN1, CHAD, RARB, SLC7A9, PCNA, CHRM2, IRF6, SERPINA3, GOT1, PTGDS, ASRGL1, PGF, NID2, VIPR2, MIRLET7C, ID3, SLC16A3, FAIM2, TUFT1, MCM8,
CD68, SLC7A4, TPT1, RCVRN, CLCN7, ABCA2, TBCE, TSPAN1, AQP6, SERPINF1, SCO2, GIN1, MTNR1A, MIR214, SEMA6A, B3GAT1, VASH1, GLS, MTNR1B, FGF1, FLT1, EMP2, GOT2, TKT, CYP2R1,
PLVAP, MLANA, TNMD, TNFRSF4, SLC28A1, CALD1, CSHL1, VIT, COL18A1, F3, GJA1, MMP8, TGFBR3, CYCS, KIF23, FANCB, RBP1, TGFB3, RBP3, ICAM2, TGFBR2, STAP2, PMM2, MID2, ACHE,
GLS2, FTL, CLIC1, SMARCA2, PNMA2, FTH1, AQP5, CELF1, ATAD2, CCM2, CD22, BMP8B, SHC4, SLC5A4, THBS1, JPT1, CDKN2A, COCH, OCRL, NOTCH1, TCEA1, NID1, SEMA7A, TCIRG1

Gene list: sclera
The tough white outer coat of the eyeball, covering approximately the posterior five-sixths of its surface, and continuous anteriorly with the cornea and posteriorly with the external sheath of the optic nerve. (BRENDA Tissue and Enzyme Source Ontology, BTO_0001606)
